autophagosome
Rattus norvegicus, Gene Ontology annotations

A double-membrane-bounded compartment that engulfs endogenous cellular material as well as invading microorganisms to target them to the lytic vacuole/lysosome for degradation as part of macroautophagy.

Identifier: GO:0005776
Synonyms: autophagic vacuole
Parent terms: is a vacuole
Child terms with annotated genes: autophagosome membrane (54); autophagosome lumen (1); amphisome (13)
Aspect: cellular component
Evidence codes: IBA biological aspect of ancestor; IDA direct assay; IEA electronic annotation; ISO sequence orthology; ISS sequence or structural similarity

Genes annotated directly (11):
- Atg7 (autophagy related 7): is active in, ISO
- Atg9a (autophagy related 9A): is active in, IBA | located in, ISO
- Gabarap (GABA type A receptor-associated protein): located in, ISS; ISO
- Hspa8 (heat shock protein family A (Hsp70) member 8): located in, IDA PMID:20392947
- Irgq (immunity-related GTPase Q): is active in, ISO
- Map1lc3a (microtubule-associated protein 1 light chain 3 alpha): located in, IDA PMID:11060023; IDA PMID:19337031; IEA; ISO
- Snap29 (synaptosome associated protein 29): located in, ISS; ISO
- Sqstm1 (sequestosome 1): is active in, ISO | located in, ISS; IEA; ISO
- Tbc1d14 (TBC1 domain family, member 14): is active in, IBA | located in, ISO
- Trim32 (tripartite motif-containing 32): is active in, ISO
- Ulk1 (unc-51 like autophagy activating kinase 1): is active in, IBA | located in, ISO

Genes annotated directly: is active in, IBA | located in, IEA; ISO (8):
- Atg14 (autophagy related 14)
- Atg5 (autophagy related 5)
- Atg9b (autophagy related 9B)
- Fyco1 (FYVE and coiled-coil domain autophagy adaptor 1)
- Nbr1 (NBR1, autophagy cargo receptor)
- Rab23 (RAB23, member RAS oncogene family)
- Rufy4 (RUN and FYVE domain containing 4)
- Sting1 (stimulator of interferon response cGAMP interactor 1)

Genes annotated directly: located in, ISO (16):
- Rab24 (RAB24, member RAS oncogene family)
- Irgm (immunity-related GTPase M)
- Aup1 (AUP1, lipid droplet regulating VLDL assembly factor)
- Osbpl7 (oxysterol binding protein-like 7)
- Wipi2 (WD repeat domain, phosphoinositide interacting 2)
- Pip4k2b (phosphatidylinositol-5-phosphate 4-kinase type 2 beta)
- Washc1 (WASH complex subunit 1)
- Atg12 (autophagy related 12)
- Map1lc3b (microtubule-associated protein 1 light chain 3 beta)
- Mxd3 (Max dimerization protein 3)
- Cln3 (CLN3 lysosomal/endosomal transmembrane protein, battenin)
- Vti1a (vesicle transport through interaction with t-SNAREs 1A)
- Atg16l1 (autophagy related 16-like 1)
- Srpx (sushi-repeat-containing protein, X-linked)
- Pip4k2c (phosphatidylinositol-5-phosphate 4-kinase type 2 gamma)
- Calcoco2 (calcium binding and coiled-coil domain 2)

Genes annotated directly: located in, IEA (26):
Trim21, Tbc1d17, Uvrag, Ambra1, Ubqln2, Fth1, LOC134484162, Tax1bp1, Nrbf2, Optn, Pik3c3, Pik3r4, LOC100363472, Tmem230, Ftl1, Gramd1a, LOC120099305, Gabarapl4, Mefv, LOC100360087, Atg4b, ENSRNOG00000065765, Nrbf2l1, Ticam1, Vps11,
Fth1l1

Genes annotated directly: located in, IEA; ISO (13):
Atp13a2, Becn1, Gabarapl1, Hap1, Htt, Peg3, Pip4k2a, Rab12, Tbc1d25, Tbc1d5, Ubqln4, Wdfy3, Zfyve1

Genes annotated directly: is active in, IBA (5):
- Ulk3 (unc-51 like kinase 3)
- Ulk2 (unc-51 like autophagy activating kinase 2)
- Tbc1d12 (TBC1 domain family, member 12)
- Atg13 (autophagy related 13)
- Rab3gap2 (RAB3 GTPase activating non-catalytic protein subunit 2)

Genes annotated directly: is active in, IBA | located in, ISS; IEA; ISO (4):
- Tp53inp2 (tumor protein p53 inducible nuclear protein 2)
- C9orf72 (C9orf72, member of C9orf72-SMCR8 complex)
- Tp53inp1 (tumor protein p53 inducible nuclear protein 1)
- Ubqln1 (ubiquilin 1)

Genes annotated directly: located in, ISS; IEA; ISO (4):
- Gabarapl2 (GABA type A receptor associated protein like 2)
- Mapk15 (mitogen-activated protein kinase 15)
- Stx17 (syntaxin 17)
- Vps33a (VPS33A core subunit of CORVET and HOPS complexes)

Shown not to apply (2):
- Atg16l2 (autophagy related 16-like 2): located in, ISO
- Wipi2 : located in, ISO

Further genes annotated to more specific terms (35):
Atp6ap2, Chmp1a, Chmp1b, Chmp2a, Chmp2b, Chmp3, Chmp4b, Chmp4c, Chmp5, Chmp6, Chmp7, Dapk2, Entpd4, Jmy, Lamp1, Lamp2, Lrrk2, Prkd1, Rab2a, Rab2b, Rab30, Rab7a, Rb1cc1, Rpn2, Rubcnl,
Sh3glb1, Tecpr1, Tex264, Tm9sf1, Tmem150b, Ube2m, Vmp1, Wdr81, Wipi1, Ykt6
